Organism: Canis lupus familiaris
Source: Gene Ontology annotations
Aspect: molecular function
Evidence codes: IBA biological aspect of ancestor

Genes annotated directly (1):
- SLC25A10 (solute carrier family 25 member 10): enables, IBA

GO term: thiosulfate transmembrane transporter activity
Enables the transfer of thiosulfate ions, HS2O3(1-), from one side of a membrane to the other.
Identifier: GO:0015117
Synonyms: thiosulphate transporter activity
Parent terms: is a sulfur compound transmembrane transporter activity
